Organism: Homo sapiens
Source: ChEA3 tissue library, fibroblast
Content: genes co-expressed with the factor in samples of this tissue

Co-expressed genes (300):
SLC10A5P1, METTL21AP1, RP11-738O11.13, HCFC2P1, RP11-206P5.2, OR8I2, OR10W1, CTD-2005D20.1, OR8D4, RP11-289E15.1, RP11-313I2.7, OR6C71P, OR6W1P, LIN28AP2, IGLJCOR18, RP11-118N24.2, KRT25, HIGD1AP10, XAGE1A, IGHVIII-67-2, CTD-2195M15.1, OR8H3, KLRF2, XAGE1B, RPSAP33,
RPSAP51, GIMD1, ZNF90P2, RP11-72M10.7, CTD-2119L1.1, RP5-947P14.2, RP11-56P9.11, GSTM5P1, GUCA1C, OR8H1, MRM3P1, RP11-344L13.1, RP3-357I16.1, ZAN, KRT18P21, SPRR2F, RPL12P39, SEL1L2, MEMO1P5, PRSS37, RP11-403B2.10, DPT, CRISPLD1, RP11-983C2.1, CDY22P,
OR51C4P, BHLHE22, HHATL, OR8H2, SMPX, MYL2, COX6A2, SYNDIG1, ALOX15, SLC8A2, CTC-260E6.12, SV2B, PRIMA1, CTB-179I1.2, RP11-313I2.10, SLC22A3, OR56B3P, HTRA3, MYH6, LCN1, ALG3P1, NAT8B, MYH7, NAT8, NT5C1A,
SEPTIN14P24, VN1R12P, RP11-747H7.1, RP11-552J9.11, GHC-1077H7.2, CES1, CILP, LGMN, CXorf58, VN1R10P, ART5, RP11-163O19.11, ACTR3BP5, RP11-618I10.2, GHRH, TRAV27, CCN3, LGR5, BNIP3P23, RP11-444K7.8, NDUFA5P10, EIF5P2, RP11-748H22.2, IRAK3, OR5H4P,
TCEAL5, THSD7B, NRCAM, RFPL4B, IGHV3-22, RPL15P18, MB, RP4-592A1.4, MMP11, ADAMTS9, AC092013.1, CYP4X1, MROH2B, CYCSP42, CFAP126, WNT11, NPPA, CSRP3, ADAM7, ZPR1P1, OR8K1, RGL1, MYL7, DDX43P2, TPD52L1,
APCDD1, RP11-355B11.1, CHST2, CTD-2535P7.1, TFAP2B, ABCB4, MMP27, LILRP2, MORC1, OPN5, EGFL6, RP11-77P16.3, IL1R2, BTNL3, NTRK2, HLA-DRB5, SH2D4B, TSKU, AC144838.2, FXYD1, PLN, ANGPTL5, NKX3-2, RP11-187C18.3, RP11-215H18.5,
DDX43, MYL3, SLC9A2, AC018696.4, CH17-333M13.2, TAS2R2, MFAP2, MXRA5Y, SALL4P2, RP11-769N21.2, RP11-251G23.2, PDPN, CYP26B1, TRPC7, MEGF10, DSCR8, STPG4, PMCH, HIC1, PTGER3, EN1, SRD5A2, AF238380.8, PCBP2P3, GSTM3,
JPH4, TSPAN18, SCIN, CD53, RP11-640B6.1, NGEF, SPOCK2, NINJ2, ABTB1, ENPP7P9, PCDH7, HOXC5, ENPP5, GHRHR, PLPPR5, LDLRAD4, RP11-407P15.2, NCAN, SERPINF1, IL20RB, COL3A1, RP11-834C11.7, PDGFRL, CLIC6, SIGLEC20P,
AC006499.5, OR7A15P, FNDC1, RP11-1267H10.3, RP11-154D9.1, RP11-629O1.3, ACNATP, OR5A1, RP11-216M21.4, REG1B, MELTF, TPPP2, MMP13, VN1R38P, SLC10A4, AC096553.5, LL22NC03-30E12.13, SERPINA13P, RP11-378J18.10, RP11-51L5.4, MS4A13, WNT1, DEFB119, AC130464.1, PLA2G2E,
DCHS1, ECH1, RP11-605P22.1, NPY4R2, MTCYBP11, SCN10A, CRYGC, FAM47C, RP11-744J10.2, RP11-707M1.7, UGT2B26P, OR2M2, IGLV1-62, NMNAT1P4, ARL6IP1P3, RNF144A, AC098826.5, RTN4RL2, GOT1L1, TAS2R38, GAPDHP50, PTGFRN, PTH1R, TSPAN11, RPS27AP14,
SCGB1D1, CASQ1, MAGEA11, RP11-1081M5.3, PDZRN4, RARRES2, PVALEF, IGKV2D-29, TNNC1, RPL29P11, RP4-666O22.3, AADACL2, TMEM100, EGR3, VLDLR, BOD1P2, LIFR, KIAA1755, CALCA, TCAP, KLHL24, CXXC4, FAM187B, RP11-322N21.2, ASB13,
GPNMB, SELENOP, ANHX, SFTPA1, OR9A1P, ANKRD63, HEPH, GPR153, GPR158, TLE3, OR4V1P, RP11-326A19.5, NXNP1, OR5M10, MIPEPP2, SLC5A7, DSCR4, PCP4, RP11-432M8.16, HM190170.1, UBE2QL1, DUX4L16, MAGEA7P, MTND2P11, STARP1

Transcription factor: DMRT2 (doublesex and mab-3 related transcription factor 2)
